positive regulation of cardiac endothelial to mesenchymal transition (GO:0062000)
Homo sapiens, miEAA, GO Annotations indirect mature

microRNAs (1):
hsa-miR-335-5p
